Organism: Homo sapiens
Source: Orphanet rare diseases and associated genes

Associated genes (1):
- HBB (hemoglobin subunit beta): disease-causing germline mutation(s), PMID:21250876

Disease: Sickle cell-beta zero-thalassemia
Identifier: ORPHA:695140
Parent terms: is a Sickle cell-beta-thalassemia disease
